regulation of aldosterone biosynthetic process
Sus scrofa, Gene Ontology annotations

Any process that modulates the frequency, rate or extent of the chemical reactions and pathways resulting in the formation of aldosterone.

Identifier: GO:0032347
Parent terms: is a regulation of ketone biosynthetic process; is a regulation of aldosterone metabolic process; is a regulation of steroid hormone biosynthetic process; is a regulation of alcohol biosynthetic process
Regulates: regulates aldosterone biosynthetic process
Child terms with annotated genes: negative regulation of aldosterone biosynthetic process (2); positive regulation of aldosterone biosynthetic process (1)
Aspect: biological process
Evidence codes: IEA electronic annotation

Genes annotated directly (1):
- CLCN2 (chloride voltage-gated channel 2): involved in, IEA

Further genes annotated to more specific terms (3):
BMP2, BMP6, F1RTW1
